induction of bacterial agglutination
Mus musculus, Gene Ontology annotations

Any process in which infecting bacteria are clumped together by a host organism.

Identifier: GO:0043152
Parent terms: is a antibacterial humoral response
Aspect: biological process
Evidence codes: IDA direct assay; IEA electronic annotation; ISO sequence orthology

Genes annotated directly (4):
- Dmbt1 (deleted in malignant brain tumors 1): involved in, ISO
- Fga (fibrinogen alpha chain): involved in, ISO
- Fgb (fibrinogen beta chain): involved in, IEA; ISO
- Spon2 (spondin 2, extracellular matrix protein): acts upstream of or within, IDA PMID:14691481
